# Dopamine Neurotransmitter Release Cycle

Organism: Homo sapiens
Source: Harmonizome dataset Reactome Pathways 2024
Set type: pathway
Association: protein-pathway associations from curated pathways
Measurement: association by literature curation

Genes (23):
SLC18A2 UNC13B STXBP1 APBA1 PPFIA2 LIN7C LIN7A SNAP25 VAMP2 STX1A CASK SYN3 CPLX1 PPFIA3 RAB3A LIN7B SYT1 SYN1 PPFIA4 TSPOAP1 SYN2 RIMS1 PPFIA1

Link: https://reactome.org/PathwayBrowser/#/R-HSA-212676
